Organism: Mus musculus
Source: Enrichr library ChEA 2022
Set type: target genes near binding peaks of a transcription factor in ChIP experiments
Resource: https://maayanlab.cloud/chea3/

Genes (1566):
Aanat Abca4 Abcc1 Abcd3 Abcg1 Abcg2 Abhd11 Abhd14a Abl2 Acad8 Acbd4 Acot1 Acot9 Acoxl Acp5 Acp6 Acss1 Actc1 Actl7a Actl7b Actn4 Actrt2 Acvr1b Adam19 Adam23
Adar Adh7 Adipor2 Adnp Adrb1 Adrb3 Agpat2 Agpat3 Agpat4 Agpat5 Agtrap Ahnak Aif1 Aire Akap1 Aldh16a1 Aldh1a2 Aldh2 Aldh3a1 Aldh3a2 Alkbh8 Alox15 Alox5ap Aloxe3 Amacr
Amd1 Amfr Amotl2 Angpt1 Ank3 Anks4b Anln Anp32a Anxa11 Ap2m1 Ap3b1 Apba2 Apoa2 Apobec1 Apoc1 Apoc2 Apoc4 Apoe Appbp2 Aptx Aqp11 Aqp3 Aqp9 Aqr Arf6
Arhgap17 Arhgap23 Arhgef10l Arhgef12 Arid3b Arid5b Arih2 Arl13b Arl6 Arl6ip5 Armc10 Arnt Arsa Asah1 Asah2 Asb1 Asb4 Ash2l Asns Aspa Astn1 Atcay Atn1 Atp11a Atp1a1
Atp1b1 Atp2a2 Atp2a3 Atp2b2 Atp8a1 Atp8b2 Atp9a Atrx Atxn1 Atxn2 Aurka Aurkc Avpi1 B3galt4 B4galt1 B4galt5 B4galt6 Bace1 Bach1 Bag1 Baiap2l1 Banf1 Barhl1 Bcar1 Bcat1
Bcat2 Bcl2 Bcl2l11 Bcl2l14 Bcl3 Bcl6b Bcl7b Bcor Bcs1l Bdh2 Bdnf Becn1 Bet1 Blcap Blnk Bmi1 Bmpr1a Bmpr1b Bmx Bola2 Bphl Brca1 Bst1 Bst2 Btd
Btf3l4 Btrc Bub1 Cabyr Cacna1c Cacna2d1 Cacnb3 Cacnb4 Cacng3 Cacybp Calca Calm1 Camk2b Camk2n1 Canx Capn1 Capn5 Capns1 Capzb Cask Casp3 Casp9 Casq2 Cbx1 Cbx3
Cbx5 Cbx7 Cbx8 Ccar1 Ccdc12 Ccdc34 Ccdc77 Cckar Ccl25 Ccnc Ccnd3 Ccnt2 Cct3 Cd14 Cd160 Cd2 Cd200r1 Cd22 Cd2bp2 Cd300lg Cd38 Cd47 Cd6 Cd68 Cd79a
Cda Cdc25a Cdc42se1 Cdca3 Cdca4 Cdca5 Cdca8 Cdh1 Cdh13 Cdh3 Cdh6 Cdk2 Cdk2ap1 Cdk5 Cdkn1b Cdr2 Cdx1 Cdx4 Cdyl Cebpd Cebpz Cenpa Cenpl Cenpm Cep55
Cfb Cfh Cflar Cfp Cgnl1 Chchd2 Chchd3 Chchd4 Chd6 Chi3l1 Chml Chmp4c Chn2 Chrm4 Chst8 Cic Cidea Cimap1a Cish Ckb Cks1b Clcn3 Clcn6 Cldn14 Cldn2
Cldn4 Cldn5 Clec11a Clk1 Clk4 Cln3 Clpb Clptm1 Cmas Cmtm5 Cnga3 Cnn3 Cntnap2 Coasy Cobl Coil Col17a1 Col4a1 Col4a2 Commd3 Commd4 Cops5 Cops6 Copz2 Coq2
Coq5 Cox4i1 Cox5a Cox6c Cox7a1 Cox7b Cox7c Cox8a Cpe Cplx1 Cpsf4 Cpt1a Crip1 Crip2 Cripto Crisp1 Crkl Crmp1 Crtac1 Cry1 Crygc Crygd Cryzl1 Csf2ra Csn3
Csnk1e Csnk2a1 Cspg5 Csrp1 Cst3 Cstf1 Ctbp2 Gip Ctdsp2 Ctnnal1 Ctnnb1 Ctsb Ctsf Ctsw Cul4b Cxcr4 Cxxc5 Cyp11a1 Dab1 Dab2ip Dad1 Dalrd3 Dapk3 Dapp1 Daxx
Dbf4 Dctn2 Ddah2 Ddc Ddi2 Ddit4l Ddr1 Ddx17 Ddx24 Ddx56 Ddx6 Dedd2 Def8 Defb1 Dgcr2 Dgke Cit Dhh Dhx34 Dhx35 Dhx9 Dido1 Dkk1 Dlc1 Dll1
Dll4 Dlx6 Crp Dmd Dmkn Dnajb6 Dnajc6 Dnajc7 Dnmt3a Dnmt3b Dnmt3l Dock5 Dock7 Dok2 Dolpp1 Dpagt1 Dpep3 Dpp4 Dpp6 Dppa2 Dppa3 Dppa4 Dpys Dpysl4 Drc8
Dst Dtna Dtnb Dtwd2 Dus1l Dusp1 Dusp10 Dusp6 Dvl2 Dync1i2 Ebf1 Ebf2 Ebi3 Echdc2 Ect2 Edn2 Eed Eef1a1 Eef1g Eef2 Eef2k Efhd2 Efna4 Efnb2 Efnb3
Efs Egf Egr2 Egr3 Ehd1 Ehf Ei24 Eif1 Eif2ak2 Eif2d Eif4a1 Eif4a2 Elavl1 Elavl2 Elavl4 Emb Emp2 Enah Enc1 Eno1 Enoph1 Entpd1 Epas1 Epc1 Epha1
Epha4 Ephb4 Ephx2 Epn2 Ercc2 Espn Etaa1 Etfdh Etv1 Etv2 Etv4 Etv6 Evc Evc2 Exosc6 Ext1 Extl1 Eya1 Eya2 Ezh1 Ezh2 F13b F2rl1 Fabp1 Fabp3
Fah Fasn Fblim1 Fbln1 Fbp1 Fbxl12 Fbxl3 Fbxo15 Fbxo22 Fbxo32 Fbxo47 Fbxo5 Fbxo6 Fbxo7 Fbxo9 Fbxw9 Fdft1 Fem1a Fem1b Fezf2 Fgd1 Fgf17 Fgf4 Fgfbp1 Fgfr1
Fgfr2 Fgr Fhit Fibp Fign Fkbp4 Fkbp7 Fkbp8 Fli1 Flrt3 Fn1 Fnbp1 Fnbp4 Fndc1 Fndc3b Fndc4 Folr2 Fos Foxa2 Foxd1 Foxd2 Foxd4 Foxj1 Frat1 Frrs1
Fryl Fscn1 Fstl1 Fundc1 Fut9 Fuz Rufy3 Fzd2 Fzd3 Fzd5 Fzd7 Fzd8 G6pc2 Gabarap Gabra6 Gad1 Gad2 Gadd45a Gadd45b Gadd45g Galr2 Gapdh Gas1 Gas7 Gbx2
Gclc Gclm Gcm1 Gcnt1 Gcnt2 Rgs16 Gdf3 Gdf5 Gemin7 Gfpt2 Gga2 Ggps1 Ghrh Gipc1 Gja1 Gjb3 Gjb4 Gli2 Glod5 Glrx2 Gltp Glud1 Gmeb1 Gna11 Gna13
Gnai2 Gnas Gnb5 Gng13 Gnpnat1 Gnrhr Golga7 Golph3 Gpa33 Gpaa1 Gpc4 Gpc6 Gpr19 Gprc5b Gpx2 Gpx7 Gramd1a Grap2 Grik3 Gsc Gspt1 Gsta3 Gsta4 Gstm3 Gtf2f2
Gtf2i Gtpbp2 Gtse1 Hadh Hal Has3 Hbegf Hbp1 Hbs1l Hdac6 Hddc3 Hells Herc4 Hesx1 Hexa Hexb Hhip Hivep3 Hk2 Hmgb1 Hmgb3 Hmgcr Hmmr Hmox1 Hoxa1
Hoxb1 Hoxb13 Hoxc13 Hoxc5 Hoxc6 Hoxd12 Hoxd13 Hps3 Hs3st3b1 Hs6st1 Hs6st2 Hsd17b1 Hsd17b3 Hsdl2 Hsf2 Hsp90aa1 Hsp90ab1 Hspa12a Hspa1b Hspb1 Htr1d Htr3b Hyal1 Hyal2 Id1
Idh3a Idua Ier2 Ier5l Ifi30 Ifi35 Ifitm1 Ifitm3 Ifnar1 Ifnar2 Ifng Ifngr2 Ifrd2 Ift172 Igf1 Igfals Igfbp2 Il10 Il12b Il2 Il6st Ilf3 Impdh2 Ing4 Inha
Inhbc Inmt Inppl1 Insl3 Rif1 Insm1 Invs Ipmk Ireb2 Irf1 Irx2 Irx5 Itga5 Itgav Itgb3 Itpr1 Itsn1 Jag1 Jam2 Jarid2 Jph3 Junb Jup Katnal2 Kcmf1
Kcna7 Kcnj5 Kcnj6 Kcnj8 Kcnj9 Kcnk1 Kcnk5 Kcnq2 Kcnu1 Kctd2 Kctd4 Kctd6 Khdrbs3 Kif11 Kif13a Kif13b Kif20a Kif21a Kif2c Kif3a Kif5a Kifc1 Kifc3 Kit Klf12
Klf2 Klf3 Klf6 Klf9 Klhdc3 Klhl13 Klhl28 Klhl5 Klhl7 Lama1 Lamc2 Lap3 Laptm4a Larp7 Lasp1 Lats2 Ldb1 Ldhb Ldhd Lef1 Lefty1 Letmd1 Lfng Lgals9 Lhx3
Lhx5 Lima1 Lix1 Lman1 Lman2 Lmbr1 Lmnb2 Lmx1b Lrig1 Lrp2 Lrpap1 Lrrc2 Lrrc28 Lrrc34 Lrrc40 Lrrn2 Lsm2 Ltbr Ly6e Ly6g6c Ly75 Lypd3 Lypla1 Lyrm1 M6pr
Mad1l1 Mad2l1bp Mafb Magi1 Magoh Mamdc2 Map2k1 Map4k4 Mapk12 Mapkapk5 Ebf3 Marcks Mas1 Masp2 Matn2 Matn3 Max Mbd3 Mbtps1 Mc1r Mcf2l Mcl1 Mcm10 Mcm3 Mcts1
Mdk Mdm4 Mea1 Med18 Mef2b Mef2d Meis1 Mesp2 Mfng Mgat3 Mgat4c Mgrn1 Midn Mif Mknk1 Mkrn1 Mllt11 Mlx Mmachc Mmel1 Mmp11 Mme Mmp20 Moap1 Mobp
Mocos Mog Mogat1 Morc1 Mov10 Mpdu1 Mpnd Mpzl1 Mras Mrfap1 Mrpl24 Mrpl38 Mrpl45 Mrpl51 Mrps10 Mrps12 Mrps18b Mrps23 Mrps24 Mrps31 Ms4a10 Msh2 Msh5 Msh6 Msi1
Msln Msmb Msx1 Mtf2 Mtfr1 Mthfr Mtm1 Mtnr1a Muc1 Musk Mxd3 Mybl1 Mybl2 Mybph Mycn Myd88 Myef2 Myh9 Myo1e Myt1 Myt1l Nanog Nbr1 Ncam1 Ncf2
Ncoa3 Ncor1 Ncor2 Ndst1 Ndufb4 Ndufb8 Ndufv1 Ndufv2 Nedd4 Nefl Nes Neurod1 Neurog1 Neurog3 Nf2 Nfat5 Nfatc2ip Nfe2l2 Nfib Nfkbia Nfkbib Nfyb Nicn1 Nid2 Ninj1
Ninj2 Nkiras2 Nkx2-2 Nkx6-2 Nme1 Nmu Nnmt Nnt Nodal Arc Myc Nol9 Nolc1 Notch1 Npas3 Npc1 Nphs1 Nptx2 Npy1r Nqo1 Nqo2 Nr0b1 Nr1h2 Nr1i3 Nr2f6 Tec
Nr5a2 Nr6a1 Nrarp Nrtn Nsf Nsmaf Nt5dc2 Nt5e Ntn1 Nuak2 Nudcd2 Nudt1 Nudt13 Nudt21 Nudt4 Nufip2 Nup35 Nup88 Nvl Nxn Nxph1 Nxt1 Oaz1 Oip5 Onecut1
Opn3 Id3 Osbpl3 Ostf1 Otop1 Otx2 Oxtr P4hb Pafah1b1 Pafah1b3 Pak1ip1 Parp1 Parp6 Patz1 Pax6 Pbk Pcbp3 Pcbp4 Pccb Pcsk1n Pdcd7 Pdcl Pde1a Pde1b Pde7a
Pde8a Pdgfa Pdgfc Pdhb Pdia4 Pdia6 Pdlim1 Pdlim4 Pdpk1 Pdpn Pdss1 Pdyn Pdzk1 Pecam1 Pef1 Peg3 Pepf Per1 Per3 Pex11a Pfn1 Pgls Pgm2l1 Phactr3 Phc1
Phf19 Phkg2 Phlda2 Phox2b Phtf2 Phyh Pi16 Pias4 Pih1d1 Pik3r2 Pim1 Pim2 Pin4 Pink1 Pip5k1a Pipox Pir Pitpnc1 Pitx2 Pitx3 Pkia Pknox1 Pla2g10 Pla2g12b Pla2g1b
Pla2g5 Pla2g6 Plaur Plcd3 Plcd4 Plce1 Pld3 Plekhf2 Plk3 Plod1 Plscr1 Plxdc1 Plxna2 Pmaip1 Pmpcb Pmvk Pnp Podxl Pold2 Poldip3 Polr2e Polr2j Polr3gl Pomp Porcn
Pou2f3 Pou5f1 Ppcdc Ppef2 Ppic Ppih Ppm1b Ppme1 Ppp1cc Ppp1r10 Ppp1r14a Ppp1r7 Ppp2r2d Ppt1 Prap1 Prcp Prdx2 Prdx6 Prep Mbp Prkag1 Prkar2a Prkci Prkcq Prkcsh
Pkd2 Rax Prmt3 Prodh2 Proz Prpf18 Prps1 Prr13 Prss22 Psmd1 Psmd7 Psmd8 Ptbp2 Ptcd1 Ptch2 Pten Ptger2 Ptgfrn Ptgis Ptgs1 Ptk2b Ptk7 Ptma Ptpn13 Ptpn18
Ptpn2 Ptpn6 Ptprf Ptprg Ptprz1 Pura Pvr Qprt Qrich1 Rab11b Rab20 Rab24 Rab38 Rab4a Rab5b Rabgap1l Rabgef1 Racgap1 Rad18 Rad23b Rag2 Rai1 Ralb Ralbp1 Ralgds
Rangap1 Rarg Rasgrp1 Rassf1 Rbak Rbl2 Rbm14 Rbm34 Rbms2 Rbpms2 Rcn1 Rcl1 Rdx Reep3 Reep5 Reg3g Renbp Reps1 Rest Retn Rev3l Rfc5 Rffl Rfng Rfx2
Rfx4 Rfx5 Rfxank Rgmb Rgs14 Rgs6 Rgs9 Rhd Rhoa Rhob Rhod Rhof Rhou Rhpn2 Riok2 Ripk3 Rnase4 Rnaseh2a Rnaseh2b Rnasel Rnf10 Rnf125 Rnf13 Rnf138 Rnf167
Rnf180 Rnf32 Ror1 Rpap1 Rpe Rpia Rpl13a Rpl18 Rpl21 Rpl22 Rpl23 Rpl27 Rpl28 Rpl29 Rpl3 Rpl37a Rprm Rps11 Rps14 Rps17 Rps18 Rps19 Rps21 Rps23 Rps26
Rps27l Rps3a1 Rps5 Rps7 Rps8 Rragd Rras Rreb1 Rrm2 Rtn3 Rtn4 Rtp4 Rxra Rybp S100a1 S100a13 Saa1 Saa2 Sacs Sall2 Sall3 Samm50 Sap30 Sars2 Sash1
Satb1 Saxo6 Scamp5 Scarb2 Scgb1a1 Scgb3a1 Schip1 Scn1a Scn3a Scn5a Scnn1a Scoc Sdc4 Sdf2 Sdhc Sema3e Sema4b Sema6c Spic Serpinh1 Sertad2 Set Sez6 Sf3b5 Sfpq
Sfrp4 Sftpd Sfxn1 Sgce Spp1 Sh2b1 Sh3gl2 Shc1 Shc3 Shroom3 SI Sirpa Sirt2 Six3 Six4 Skil Skp2 Slc12a2 Slc12a4 Slc12a7 Slc13a2 Slc15a1 Slc15a3 Slc16a1 Slc16a13
Slc16a2 Slc1a3 Slc1a4 Slc1a5 Slc20a2 Slc23a2 Slc25a1 Slc25a11 Slc25a13 Slc25a20 Slc25a26 Slc25a4 Slc27a2 Slc29a1 Slc2a3 Slc2a8 Slc34a1 Slc35b4 Slc35f2 Slc37a4 Slc38a2 Slc38a4 Slc39a1 Slc3a2 Slc41a3
Slc43a1 Slc4a2 Slc4a8 Slc5a1 Slc6a6 Slc7a3 Slc7a5 Slc7a7 Slc7a8 Slc9a1 Slco2a1 Smad6 Smad7 Smarca2 Smarcad1 Smarcal1 Sms Smug1 Snai1 Snai3 Snrpa Snrpg Snrpn Sntb2 Snx1
Snx10 Snx4 Snx9 Soat1 Socs3 Sod2 Son Sorbs1 Sort1 Sox11 Sox13 Sox2 Sox7 Sp3 Spag6 Spag9 Spats1 Spef1 Speg Sphk2 Spin1 Spint1 Spire1 Sprr2b Spry2
Spry4 Spsb2 Src Srebf2 Srpk1 Ssbp3 Ssr2 Sstr4 St3gal4 St6gal1 St7 St8sia1 St8sia2 Stag1 Stam Stat1 Stat3 Stat4 Steap2 Stk10 Stk35 Stk39 Stk4 Stk40 Stmn3
Stx3 Sugt1 Sulf2 Sult1a1 Sumo1 Sumo3 Supt6 Susd2 Syk Syncrip Syngr1 Syngr4 Synj2 Sypl2 Syt3 Syt7 Taf12 Tal2 Tanc1 Tapbp Tbc1d10b Tbc1d13 Tbc1d9 Tbce Tbl1x
Tbx15 Tbx4 Tbx6 Tbxas1 Tcap Tcea1 Tcea3 Tceal8 Tcerg1 Tcf20 Tcf3 Tcf4 Tcf7 Tcf7l2 Tcp11 Tdg Tek Tex2 Tex264 Tex9 Tfpi Tgfbrap1 Tgm2 Thap2 Thbd
Thbs2 Thra Tial1 Tigd2 Timm13 Timp1 Tle1 Tle3 Tle4 Tlr6 Tlx1 Tm4sf1 Tm4sf20 Tm7sf3 Tmbim1 Tmed1 Tmed10 Tmem135 Tmem140 Tmem39a Tmem43 Tmem70 Tmem87b Tmod1 Tmod3
Tmsb10 Tnfrsf13c Tnfrsf18 Tnfrsf19 Tnfsf12 Tnip1 Tnk2 Tom1 Tomm34 Tomm40 Top2a Top3a Top3b Tor3a Tpd52 Tpi1 Tpm1 Tpm3 TPTE2 Tpx2 Traip Trak1 Trappc6a Trh Trim13
Trim24 Trim26 Trim28 Trim36 Trim62 Trip6 Trpm7 Tsc22d1 Tspan11 Tspan17 Tspan32 Tssk3 Ttc1 Ttc23 Ttc9b Ttl Ttn Ttyh1 Tubb2b Tubb3 Tulp3 Tut1 Twf2 Twsg1 Txndc12
Txnip Tyro3 U2af2 Uaca Ubap2 Ubb Ube2b Ube2d3 Ube2e1 Ube2f Ube2g2 Ube2r2 Ubl3 Ubl5 Ufm1 Ugcg Ugdh Ulk1 Ung Upp1 Urm1 Urod Usp10 Usp14 Usp29
Usp39 Usp5 Utf1 Utrn Uxs1 Vamp1 Vav3 Vdac1 Vegfc Vezf1 Vim Vit Vkorc1 Vpreb1a Vpreb3 Vps28 Vps36 Wbp1 Wbp11 Wdr1 Wdr27 Wdr55 Wif1 Wnt5a Wtap
Xpa Xpo7 Xrcc1 Xrcc5 Xrn2 Yars2 Ybx1 Yes1 Ypel3 Ywhae Ywhag Ywhaq Zbed3 Zbtb20 Zbtb32 Zc3h11a Zc3h8 Zcchc8 Zcchc9 Zcrb1 Zfand1 Zfand5 Zfp1 Zfp36l1 Zfp36l2
Zfp41 Zfp42 Zfp57 Zfp64 Zfr Zic2 Zic5 Zik1 Zmat2 Zmat5 Zmym1 Zscan2 Zswim1 Zw10 Zwint

Set: SOX2 18692474 ChIP-Seq MEFs Mouse
Study: PMID:18692474
